lymph vessel morphogenesis
Bos taurus, Gene Ontology annotations

The process in which the anatomical structures of lymph vessels are generated and organized. The lymph vessel is the vasculature carrying lymph.

Identifier: GO:0036303
Parent terms: is a anatomical structure morphogenesis; part of lymph vessel development
Child terms with annotated genes: lymphangiogenesis (7); lymphatic endothelial cell migration (1)
Aspect: biological process
Evidence codes: IBA biological aspect of ancestor; IEA electronic annotation

Genes annotated directly (1):
- SVEP1 (sushi, von Willebrand factor type A, EGF and pentraxin domain containing 1): involved in, IBA; IEA

Further genes annotated to more specific terms (8):
ACVRL1, TIE1, CCBE1, PROX1, BMPR2, FOXC2, PTPN14, LGALS8
